# hsa-miR-1273

Organism: Homo sapiens
Source: Enrichr library TargetScan microRNA 2017
Set type: predicted targets of a microRNA
Resource: http://www.targetscan.org/

Genes (708):
AARSD1 ABCC12 ABCC5 ACAD9 ACSF3 ACVR1B ACVR2B ADAMTS15 ADAMTS4 ADCY2 ADGRE2 ADM2 AFG2A AFG3L2 AGPAT3 AIFM2 AKAP13 AKAP5 AKT1 AKT3 ALDH1B1 ALDH3B1 ALG12 ALG9 ALOX15
ALPG ANKRD33B ANPEP AOPEP AP1B1 AP3D1 AP3M2 APOBEC3D APOL1 AQP1 ARF1 ARHGAP10 ARHGEF26 ARHGEF6 ARMH3 ARNT2 ARSA ASPNAT ATMIN ATP1B2 ATP1B3 ATP2A2 ATP6AP1 ATP6V0C ATP6V0D2
ATXN7L1 AUTS2 AXIN2 B3GALNT2 B4GALT5 BACE1 BAIAP2L1 BCAT1 BCKDHB BCL6B BICDL1 BICRAL BIRC5 BLK BLOC1S4 BMP3 BMP8A BNIPL BTBD9 C11orf58 C11orf86 C14orf119 C14orf180 C19orf12 C1orf174
C1QTNF8 C2CD2 C2CD4C CABIN1 CABLES1 CACFD1 CACNG4 CAMK1D CASK CASP2 CASP8 CBL CCDC122 CCDC174 CCDC85C CCL22 CCN4 CCNQ CD164L2 CD209 CD24 CD274 CD44 CD99L2 CDH17
CDH5 CDH6 CEACAM8 CELSR1 CEP104 CEP170 CEP63 CERS1 CFAP410 CFAP91 CHAMP1 CHKA CHMP3 CHRNB1 CHST13 CHST5 CHST6 CIDEA CKAP5 CLCN5 CLEC2D CLIC3 CLIP2 CLPB CLPTM1
CLSTN1 CLYBL CMIP CMTM3 CNBP CNIH2 CNNM3 CNOT2 CNOT6 COL11A1 COL12A1 COL9A3 COPS8 COQ7 COX10 COX19 CPNE4 CPNE5 CPTP CRCP CRELD1 CRX CTCF CTF1 CTIF
CUX1 CYB561D1 CYB5R3 CYCS CYP46A1 CYP4V2 CYP8B1 CYTH1 CYTH3 DAND5 DCAF16 DCAF4L1 DCANP1 DCC DCDC2 DDA1 DDR1 DENND11 DENND2A DGKD DHCR24 DHX57 DIDO1 DIPK1C DIXDC1
DMTN DOK6 DOT1L DPH6 DTD2 DTWD2 DUSP18 DYNLRB1 DYRK2 E2F7 EHD1 EHD2 EIF4EBP2 ELFN1 ELL EPB41L4A ETV5 EVI5L FAM111A FAM114A1 FAM131B FAM168B FAM171A1 FAM234B FAM3A
FASTKD2 FAXDC2 FBXO44 FCRLA FGB FHL3 FIBCD1 FKBP9 FLYWCH1 FOXI2 FOXK1 FOXK2 FOXP4 FRAT2 FRMD4A FSCN1 FSTL1 FUT9 FZD2 GANAB GAS7 GATD1 GCOM1 GDPD1 GFPT2
GGA2 GGACT GHR GJC1 GLB1L3 GLIPR2 GLIS3 GLOD5 GNA15 GNAI3 GNAZ GNG4 GOLGA3 GPI GPR153 GPR15LG GRHL1 GRWD1 GTF2IRD2 GTF2IRD2B GUF1 H2AJ H6PD HAPLN4 HAPSTR1
HDAC11 HEG1 HEMK1 HEYL HIC1 HIP1R HOMEZ HOOK3 HOXA13 HP1BP3 HRCT1 HSD17B1 HUS1 HUWE1 IER2 IFNAR2 IFT54 IGFBP5 IKBKE IL17RA IL1R1 IL1RN IL32 ILF3 INAVA
ING1 INMT INSYN2A IQSEC1 ISLR2 IYD JAK3 KATNAL1 KAZN KCMF1 KCNIP3 KCNJ10 KCNN3 KCNT1 KCTD5 KIAA0825 KIF1B KIF2C KIF3A KIR3DL2 KLHL24 KLHL38 KNCN KRT3 KRT86
LARP4B LAT2 LBX2 LDLRAD4 LGALS3BP LILRA6 LINC02897 LINC02902 LLGL1 LPP LRATD2 LRCH1 LRCH4 LRPAP1 LRRC14 LRRC27 LRRC47 LRRC4B LRTM2 LSAMP LTO1 LUC7L3 LYZ MACROD1 MAP2K7
MAP7D3 MAPK1IP1L MAPRE3 MARK2 MARK4 MARVELD1 MBOAT1 MCAT MCEMP1 MCF2L2 MDM2 MDM4 MED22 MEF2C MELTF MIOX MIR1915HG MMS22L MOB3A MOB3C MPPED2 MPV17L MREG MRI1 MRPL30
MRPL42 MRPL44 MRPS16 MRTFB MTHFSD MTPAP MTR MTURN MVK MYEOV MYO10 NAA50 NANOG NANP NATD1 NDOR1 NDUFS7 NEBL NECTIN4 NEO1 NEURL1B NF2 NFKB1 NIBAN1 NIFK
NINJ1 NKX2-3 NLRC3 NMT1 NMUR1 NOL9 NONO NSD2 NUDT12 NUDT19 NUFIP2 NXN NXPH4 ODC1 OGFOD3 OLFML2A OPCML ORAI2 ORC1 OSM OTUD3 OTUD6A OXNAD1 P2RY11 P4HB
P4HTM PAEP PAICS PAK6-AS1 PALS1 PAN3 PANX2 PAQR8 PATJ PAX2 PCBD2 PCDHB11 PCDHB9 PDAP1 PDE1B PDE6A PDP2 PDXK PEX13 PGAM1 PGAM4 PGPEP1 PHF19 PHF2 PIGR
PIK3C2B PIP5KL1 PITRM1 PKNOX2 PLCXD1 PLEKHA6 PLEKHG4B PLEKHM1 PLXDC1 PLXNA3 PMPCA PNMA8B POFUT2 POLI POLR1G POLR2J2 POLR2J3 POLR2M POPDC1 PPAN-P2RY11 PPARA PPARGC1B PPIL6 PPM1B PPP1R3B
PPP2R5C PRDM12 PRIMA1 PRKAB1 PRKAG3 PRR5L PRRC2B PSD3 PSMD2 PTBP1 PTCHD4 PTK2 PTPN11 PTPN3 PTPRN QKI QTRT2 RAB22A RAB36 RAB37 RAB3D RABL2A RABL2B RAD54B RAI1
RANBP3 RASSF3 RASSF7 RAX RBMS2 RBMS3 RELL1 REM2 REPIN1 REPS2 RFT1 RGS11 RHOF RLIM RNF103-CHMP3 RNF215 RNF8 RPH3A RPL22L1 RPL27A RPS23 RPUSD1 RSAD2 RTBDN RTL6
RTL8B S100A4 S100A7A SBSN SCAMP4 SCARB2 SCN3B SCN4A SDCBP SELENOV SEMA4B SERPINA1 SERPINB9 SFMBT2 SFXN2 SFXN5 SGCB SGTB SH3BP2 SH3RF3 SH3TC1 SHISA7 SHMT1 SHOX SHOX2
SIGLECL1 SIK2 SIRT5 SKI SKIDA1 SLC11A2 SLC12A5 SLC13A1 SLC17A5 SLC1A3 SLC22A23 SLC24A4 SLC25A22 SLC25A32 SLC25A35 SLC2A4 SLC30A6 SLC30A7 SLC35D1 SLC35F1 SLC35F6 SLC38A3 SLC39A14 SLC41A2 SLC43A2
SLC66A2 SLC6A9 SLC7A1 SLC7A14 SLIT1 SLU7 SMCR8 SMG1 SMPD1 SNRPA SNX1 SNX11 SNX15 SNX27 SORCS2 SOX10 SPATS2L SPG7 SPINT2 SPN SPRED2 SPRY4 SPTSSA SRD5A3 SRGAP1
SS18 SSR1 SSTR1 ST6GAL2 ST6GALNAC4 STARD3 STK24 STK35 STK4 STMN1 STX6 STX7 SUSD6 SVOP SYDE2 SYNCRIP SYNJ2BP SYT15 SYT2 TAB1 TADA2B TAF8 TAPBP TASOR TAT
TBC1D16 TBC1D24 TBCCD1 TFDP2 THEM4 TIPE1 TLCD5 TLE6 TLK2 TLX3 TMEM107 TMEM132E TMEM150C TMEM192 TMEM215 TMEM229B TMEM25 TMEM33 TMEM63A TMEM63C TMEM68 TNRC18 TNS1 TOLLIP TOR1AIP2
TPCN1 TRA2B TRAF6 TRAFD1 TRAK1 TRAM2 TRIM13 TRIM41 TRIM59 TRIM6 TRIM7 TRIOBP TRMT9B TSGA13 TSPYL1 TTPA TULP4 TVP23A TVP23C UAP1L1 UBA52 UBOX5 UBR2 UFM1 UGGT1
UMPS UPK3BL1 USF2 USP10 USP25 USP28 USP40 USP5 UTP11 UTP23 UVRAG UVSSA VAMP7 VENTX VIPR2 VMAC VPS13C VPS41 WDFY2 WHAMM WNT4 XPNPEP3 XTBD1 YAF2 YES1
YTHDC1 ZBTB7A ZBTB8A ZC3H7B ZCCHC24 ZKSCAN3 ZNF275 ZNF280B ZNF320 ZNF365 ZNF395 ZNF468 ZNF493 ZNF543 ZNF568 ZNF595 ZNF618 ZNF697 ZNF709 ZNF714 ZNF780B ZNF785 ZNF805 ZNF816-ZNF321P ZNF835
ZNF850 ZNF862 ZSCAN2 ZSCAN22 ZSWIM7 ZXDC ZYG11A ZYG11B
